HELLP Syndrome
Homo sapiens, miEAA, HMDD precursor

microRNAs (2):
- hsa-mir-122
- hsa-mir-758
